# acetyl-CoA C-acetyltransferase activity (GO:0003985)

Organism: Homo sapiens
Source: miEAA, GO Annotations indirect mature

microRNAs (43):
- hsa-miR-615-3p
- hsa-miR-6780a-5p
- hsa-miR-23b-3p
- hsa-miR-30c-2-3p
- hsa-miR-9-5p
- hsa-miR-6779-5p
- hsa-miR-30c-1-3p
- hsa-miR-484
- hsa-miR-1260b
- hsa-miR-3689b-3p
- hsa-miR-1273h-5p
- hsa-miR-7977
- hsa-let-7b-5p
- hsa-miR-3689c
- hsa-miR-124-3p
- hsa-miR-3689a-3p
- hsa-miR-6883-5p
- hsa-miR-4284
- hsa-miR-30b-3p
- hsa-miR-383-3p
- hsa-miR-6499-3p
- hsa-miR-7106-5p
- hsa-miR-6785-5p
- hsa-miR-4728-5p
- hsa-miR-143-5p
- hsa-miR-26b-5p
- hsa-miR-450a-1-3p
- hsa-miR-887-5p
- hsa-miR-877-3p
- hsa-miR-21-5p
- hsa-miR-5693
- hsa-miR-24-3p
- hsa-miR-6788-5p
- hsa-miR-3913-5p
- hsa-miR-149-3p
- hsa-miR-6513-5p
- hsa-miR-421
- hsa-miR-186-5p
- hsa-miR-6844
- hsa-miR-6776-5p
- hsa-miR-92a-3p
- hsa-miR-3122
- hsa-miR-6799-5p
